# GOBP_CONSTITUTIVE_HETEROCHROMATIN_FORMATION

Organism: Homo sapiens
Source: MSigDB 2026.2.Hs, GO biological process

constitutive heterochromatin formation

Members (64):
- ATF7IP (activating transcription factor 7 interacting protein)
- ATRX (ATRX chromatin remodeler)
- BEND3 (BEN domain containing 3)
- C19orf84 (chromosome 19 open reading frame 84)
- CENPV (centromere protein V)
- DAXX (death domain associated protein)
- DDX4 (DEAD-box helicase 4)
- DNMT1 (DNA methyltransferase 1)
- DNMT3A (DNA methyltransferase 3 alpha)
- DNMT3L (DNA methyltransferase 3 like)
- DOT1L (DOT1 like histone lysine methyltransferase)
- EHMT1 (euchromatic histone lysine methyltransferase 1)
- EHMT2 (euchromatic histone lysine methyltransferase 2)
- EZH1 (enhancer of zeste 1 polycomb repressive complex 2 subunit)
- EZH2 (enhancer of zeste 2 polycomb repressive complex 2 subunit)
- FKBP6 (FKBP prolyl isomerase family member 6 (inactive))
- G2E3 (G2/M-phase specific E3 ubiquitin protein ligase)
- HAT1 (histone acetyltransferase 1)
- HDAC1 (histone deacetylase 1)
- HELLS (helicase, lymphoid specific)
- KMT2A (lysine methyltransferase 2A)
- L3MBTL1 (L3MBTL histone methyl-lysine binding protein 1)
- MAEL (maelstrom spermatogenic transposon silencer)
- MBD1 (methyl-CpG binding domain protein 1)
- MBD2 (methyl-CpG binding domain protein 2)
- MBD3 (methyl-CpG binding domain protein 3)
- MBD3L1 (methyl-CpG binding domain protein 3 like 1)
- MBD3L2 (methyl-CpG binding domain protein 3 like 2)
- MBD3L2B (methyl-CpG binding domain protein 3 like 2B)
- MBD3L3 (methyl-CpG binding domain protein 3 like 3)
- MBD3L4 (methyl-CpG binding domain protein 3 like 4)
- MBD3L5 (methyl-CpG binding domain protein 3 like 5)
- MORC2 (MORC family CW-type zinc finger 2)
- MOV10L1 (Mov10 like RNA helicase 1)
- MPHOSPH8 (M-phase phosphoprotein 8)
- PIWIL1 (piwi like RNA-mediated gene silencing 1)
- PIWIL2 (piwi like RNA-mediated gene silencing 2)
- PIWIL4 (piwi like RNA-mediated gene silencing 4)
- PPHLN1 (periphilin 1)
- PPM1D (protein phosphatase, Mg2+/Mn2+ dependent 1D)
- RESF1 (retroelement silencing factor 1)
- RIF1 (replication timing regulatory factor 1)
- SETDB1 (SET domain bifurcated histone lysine methyltransferase 1)
- SIRT1 (sirtuin 1)
- SIRT2 (sirtuin 2)
- SIRT6 (sirtuin 6)
- SMARCA5 (SNF2 related chromatin remodeling ATPase 5)
- SMYD5 (SMYD family member 5)
- SPIN1 (spindlin 1)
- SPOCD1 (SPOC domain containing 1)
- SUV39H1 (SUV39H1 histone lysine methyltransferase)
- SUV39H2 (SUV39H2 histone lysine methyltransferase)
- SUZ12 (SUZ12 polycomb repressive complex 2 subunit)
- TASOR (transcription activation suppressor)
- TDRD1 (tudor domain containing 1)
- TDRD12 (tudor domain containing 12)
- TDRD5 (tudor domain containing 5)
- TDRD9 (tudor domain containing 9)
- TEX15 (testis expressed 15, meiosis and synapsis associated)
- TNRC18 (trinucleotide repeat containing 18)
- TRIM28 (tripartite motif containing 28)
- ZNF304 (zinc finger protein 304)
- ZNF512 (zinc finger protein 512)
- ZNF512B (zinc finger protein 512B)

Exact source: GO:0140719
